Organism: Homo sapiens
Source: miEAA, miRPathDB GO Biological process mature

microRNAs (19):
hsa-miR-138-5p, hsa-miR-146a-5p, hsa-miR-182-5p, hsa-miR-206, hsa-miR-218-5p, hsa-miR-27a-3p, hsa-miR-27a-5p, hsa-miR-3690, hsa-miR-378a-3p, hsa-miR-378b, hsa-miR-378c, hsa-miR-378d, hsa-miR-378e, hsa-miR-378f, hsa-miR-378h, hsa-miR-378i, hsa-miR-422a, hsa-miR-4638-3p, hsa-miR-494-3p

microRNA set: cellular response to prostaglandin E stimulus
